Organism: Homo sapiens
Source: Harmonizome dataset TISSUES Text-mining Tissue Protein Expression Evidence Scores
Set type: tissue
Association: protein-tissue associations from automated text-mining of biomedical literature
Measurement: association by text-mining

Genes (529):
IGFBP1, NCAM1, HLA-G, PRL, PAEP, UNK, PGR, IL1B, CSH1, HLA-C, CSH2, PGF, MMP9, KLRD1, HLA-E, MMP2, LGALS1, HOXA10, PAPPA, F2R, PRF1, KLRC1, IL11, TGFB1, TGFB2,
HLA-A, FLT1, OXTR, TIMP1, FN1, TNF, PROK1, IGF1, FASLG, IL11RA, CD209, IDO1, FST, CD4, SERPINH1, TIMP2, PROKR1, PLG, CD69, IL6, TIMP3, PTGS2, MMP3, CRH, PSG9,
HPGD, PTGS1, CSF1, PTGFR, HOXA11, STOX2, IL2, TMEM62, EBAG9, MMP1, CXCL8, PLAU, RLN2, F3, NCR1, CD68, KRT7, STOX1, TCF23, GNLY, VEGFA, IL10, LEFTY2, IL15, CSF2,
FOXO1, HSD11B1, ESR1, CRHBP, RB1, REN, PRLR, HTRA1, PLA2G7, KIR3DL3, CCL2, KIR3DL2, PLA2G15, FOXP3, IL1A, FSTL3, HLA-F, HCG4P11, CEACAM1, DCN, AGT, CCND3, SERPINE1, CCL14, LVRN,
HLA-B, GNG8, CDKN1C, ALPL, ALPG, PIBF1, ALPP, HSD3B1, SERPINA6, PLA2G1B, IGFBP3, KIR2DL1, CXCL12, CTBS, UCN, LILRB1, KLRK1, STAT3, CD86, CASP3, DHRS3, RXFP1, CD83, DPP4, ICAM1,
PTGDR2, KLRC2, IGF2, TGFB3, LAIR2, TGFBRAP1, RAG2, CD9, BMP8A, JMJD7-PLA2G4B, PLA2G4B, B3GAT1, INS, ENDOU, KDR, RNASEH2A, KLRB1, PIGF, HBEGF, INHBB, PTHLH, PAPPA2, HSD11B2, EDN1, CSF1R,
CPM, HECTD1, VCAM1, ACVR2A, GJA1, MMP14, CD82, ANG, INHA, LGALS13, CRHR1, PTGES, ATP6V0A2, ESAM, NID1, IGFBP5, ESR2, CD244, CEBPB, FKBP15, ISG15, MUC1, ERAP1, IL2RG, NR3C1,
CRHR2, LIFR, MTIF2, CD44, IL4, MMP7, VEGFC, ADM, CNTN5, TLR4, IGFBP6, S100A6, FBLIM1, CSDC2, SLC2A8, HTRA4, HCST, NAA50, CD34, CCL3, IL1RN, EPB41L5, FOXP2, CTSS, IGFBP2,
FGL2, GJB3, LNPEP, EDNRA, RETSAT, DKK1, NOS3, AREG, ITGA6, CTLA4, CBR1, GNRH1, GGT6, SPART, GGTLC1, SLC2A12, AKR1C1, LGALS9, STAT1, PCNA, LY75, GNRH2, CD80, GGT5, POMC,
CORIN, GGT7, CRISPLD2, ITGA1, GDF15, EGFR, CXCR3, OVOL2, HPSE, GPR162, ANXA5, MAPK8IP2, TINAGL1, EPOR, LILRB2, SLPI, ANGPT2, TTPA, SELL, ZFYVE9, FOLR3, ITGA4, CD46, PLAC1, STMN4,
ADM2, RPL29, CRLF2, GZMB, ITGAM, IFNG, THY1, ANXA1, BDKRB2, AKT1, IL2RA, MMP8, MAS1, SERPINB11, LTA, LEPR, CCL4, IL7R, NEK7, PTGER2, WNT16, NADSYN1, ICAM2, FGFBP2, CDH1,
KIR2DL3, ADA, CTSL, JAK2, TNFSF8, GAPDH, PTPRC, PPP2R2C, LEP, FAAH, CYP27B1, ITGA5, NRP1, CAVIN3, CNR1, PYDC1, EPHB4, BGN, KRT18, CLIC3, GATA3, NELFCD, SELE, APOH, CDH5,
KLF12, HSPD1, FCGR1A, TFRC, GNA12, TIE1, BAX, DEPP1, DSCAML1, AGTR1, SORBS1, RORC, SUSD2, CD163, CXCL10, AMOTL2, SP3, PTGDS, ARSH, ACE2, DLGAP2, TSLP, ACVR2B, TRAC, PRKAR2B,
VWF, RAPGEF4, MIR187, GPR78, STC1, CD7, STAB1, ANPEP, CREBZF, CCL8, ACP3, CBX4, IGFBP4, ATP6AP2, PTGER4, RBP1, CD160, CD200R1L, RPSA, F5, KLRA1P, TCHH, FANCB, VEZT, ADNP,
SELP, PPARD, CTSB, CD38, ITGAE, AGTR2, SLCO2A1, IL22RA1, CCL5, CD2, BMP2, STAT5B, IFNA1, LUM, PLAT, MMP26, GALNT2, HBA1, CREB3, HLA-DRB4, TSPO, BSG, CD55, CD247, PPM1G,
AFP, OXT, TNFSF10, DNTT, HBA2, MRC1, FEN1, SCGB1A1, FGF2, NEK6, EFNB2, ELANE, SCGB1D1, SAE1, SMARCD3, SDC2, CTSD, KLF9, PCDH12, AMOTL1, CDH11, F2, BCL2, CSF3R, CCR1,
NDUFA12, ERAP2, ZNF699, SCARB1, PROP1, KIR3DL1, TNFRSF17, KLK1, ISG20, IL10RA, GJB2, HERC5, NOL9, CRNN, FGF1, A2M, MADCAM1, SLC2A1, PLPP1, SMAD2, TXN, CX3CL1, DCXR, LAMB2, CXCL1,
CD1D, DUSP29, CD19, MAGT1, TBX21, CRISP3, CCNB2, PLA2G4A, CAPN5, ALB, LPIN3, SEBOX, ITGAL, SNHG12, NAALAD2, RHCG, IL26, SEMA4B, MME, TWIST2, ERF, MMP16, ADCY4, ADCY7, ADCY5,
ADCY1, HLA-DPB1, ADCY9, ADCY3, S1PR3, ADCY10, ADCY8, TROAP, STMN3, ADCY6, MT4, BYSL, RAPGEF3, DES, KISS1, WASH7P, WASHC1, NQO2, WASH6P, PRLH, KISS1R, PRKAA1, CDK2AP1, RAMP1, COL13A1,
LAMA1, HACL2, ARSD, SPHK1, PCBP1, AMOT, HTRA3, HOXD9, ITGB5, ARSL, LAMC1, ADAM10, PCBP2, TRIM27, KAT5, VCP, MMP15, NUMB, TPM4, NID2, GJA5, HOXA9, CALCRL, NFIL3, DEDD,
TLE5, AKR1C3, MSX2, MCM5, TAFAZZIN, ENPEP, PTGES3, CPD, MMP28, GPX3, WWTR1, MIR183, TRO, TOLLIP, EDN3, ITGB1, BMP8B, GDF11, GPR55, NEK2, NRIP1, NOX3, HOXB2, HOXD11, TNFRSF8,
CTNNA1, UNC5B, SNRPA, LYVE1

Gene set: decidua
1: The part of the mucous membrane lining the uterus that in higher placental mammals undergoes special modifications in preparation for and during pregnancy and is cast off at parturition. 2: The part of the mucous membrane of the uterus cast off in the process of menstruation. (BRENDA Tissue and Enzyme Source Ontology, BTO_0001360)
